(R)-NITRENDIPINE
Homo sapiens, DGIdb

Targets (4):
- NFKB1 (nuclear factor kappa B subunit 1): DTC
- CYP2C9 (cytochrome P450 family 2 subfamily C member 9): DTC
- CYP3A4 (cytochrome P450 family 3 subfamily A member 4): DTC
- CYP2C19 (cytochrome P450 family 2 subfamily C member 19): DTC
